Factor: L3MBTL4 (L3MBTL histone methyl-lysine binding protein 4)
Organism: Homo sapiens
Source: GTRD 20.06 (part 1 of 2)
Method: at least one ChIP-seq meta-cluster of the factor in the promoter, -1000 to +100 bp from the transcription start site

Bound genes (3933):
EDC4, RND2, RPAIN, ZNF517, ITK, GSTO2, LINC01101, SRP9, ENSG00000279602, SUGP1, HAUS5-DT, USHBP1, ENSG00000227775, COMTD1, LGR5, NF2, RPL39, ZNF843, CTR9, ZNF222, ABHD13, LUC7L2, PCK2, SLC12A2-DT, EIF2D,
COIL, PIGH, RPL29, NSL1, ATG4B, ZNF7, ENSG00000273734, SMPD3, LRRC49, TRAPPC4, CUEDC1, SCML1, KCTD15, POLR3GL, ENSG00000261459, SGMS1, UBR4, AMDHD2, ACSL6-AS1, ARMC2, SNHG1, PEG3, MRTO4, BLM, CLASP1,
RNASEK-C17orf49, MRPL18, ILRUN-AS1, DSC2, TMEM105, SET, ARMC8, MIEN1, DNMT1, TRIP12, ALDH3A2, RPL38, KIAA2013, MRPS31, BRWD3, ERBB2, NFAT5, LMO7, DDX25, AC084871.1, CX3CL1, LONRF1, TNRC18, DENND6A-DT, CFAP418,
TMEM121, SNORD46, PIK3CD, UNC45A, TIMM21, AFG3L2, PPCS, ZBTB4, ENSG00000257878, ACTMAP, CDKN1A, ATOX1, AC233992.3, ENSG00000120709, GSTO1, VIL1, GRB7, AC242426.2, PSMC2, CZIB, CHEK2, RPF2, ISL2, PRORSD1P, BRMS1,
ENSG00000238221, FGFR4, TMEM248, KLRG1, AC245052.1, VARS1, JMJD1C, PGAP2, PPEF1, RPL7L1, PIM1, ALG10B, SPTBN1, DCUN1D4, RNY1, MSI2, SARS2, REXO4, NECAP2, GLCE, ZNF136, SDAD1, ZNF14, C1RL, STX16,
ENSG00000256407, ENSG00000245059, SAT1, SCOC, ENSG00000278050, RNU7-1, H2AC4, LSM5, NR0B2, DTNBP1, BAZ1B, AL691403.2, PTPN11, FN1, SNHG25, MEF2A, TF, NCK1, ENSG00000272556, ZNF433-AS1, PDIA5, ENSG00000260572, ESRP2, C11orf68, MED21,
ATAD3B, CAMKK2, WDR81, IMMP1L, SLC30A6-DT, EXOC3L1, UBA6, ODF2, LDLR, RNF25, RNU6-2, MRPS18C, LSM14A, CRYGS, STAT3, LUC7L, COMMD2, TSACC, AGBL5, USP42, PSMD11, BDNF-AS, TACO1, TRIAP1, RBM6,
HELZ, SMIM14, SDE2, SNX15, PLEKHA7, SAV1, ZFP90, ARK2N, ENSG00000256950, CTPS2, HBP1, SNORA50C, FBXO31, ENSG00000235214, ENSG00000277782, BLVRA, RNVU1-21, TTC8, CPSF1, RNF19B, AC132872.1, ENSG00000174840, PRPF40A, SPR, MOB4,
ZFP14, DCXR-DT, ZNF268, UBE2J2, CCDC86, AC015795.1, BET1L, NOL10, BATF2, SHANK2, ZNF524, ENDOG, ALKBH7, FBXO33, PHAX, ENSG00000278952, ENSG00000256073, WAC, ATP5MJ, GOT2, CD300LG, ZBTB3, ENSG00000279708, ASGR1, MCM8,
RNU5A-1, ENSG00000196951, H4C5, CITED2, ENSG00000255136, NUP54, PRRC2B, HDLBP, RCL1, ENSG00000278400, PTPN4, ENSG00000267334, AC114401.1, ARID1A, PSMA4, EIF3J-DT, DNTTIP1, PPP4R3B, ENSG00000263063, FYN, PLSCR4, AC011468.5, DYNC2LI1, ENSG00000258790, GREB1,
SUMF2, LMAN1, COMMD7, NOP16, FOXA3, UBE2T, HDGF, ABHD17B, ZKSCAN3, CAPNS1, TMED6, RPN1, FITM2, DSP, HSPA5, SF3A1, RAP2C-AS1, DHX37, RNU2-63P, TSEN34, AC114271.1, ITGA9-AS1, DLGAP4-AS1, RTKN, AC010976.1,
ENSG00000235501, U2SURP-AS1, ZNF585B, AUP1, RRM2, NCOA7, ZBTB6, TMEM222, ACBD5, PDIA3, COASY, GAPDH, ENSG00000100101, PPP1R13L, LINC03143, MIR4672, MOV10L1, STX18-AS1, AL162311.3, ZSCAN16, LIN28B, VEZT, ENSG00000272657, KLB, ENSG00000255508,
PGAP3, AHNAK, CDK4, NFE2L1-DT, TMEM177, AC064836.3, ZNF839, NXN, LOC100507053, FAM168B, TRUB2, CROCCP2, METTL2B, C12orf57, GNE, TRIM25, MIR153-1, FASTKD5, ALDH18A1, MED15, RBBP4, AL356310.1, CD276, DNAJA3, KCTD21-AS1,
UFL1, NDEL1, CYP4V2, UQCC5, GDF15, ENSG00000176654, PWP1, PPP1R37, TMF1, POLM, GNAI2, RBM17, LOC127814295, HJV, ACTR1B, PTDSS1, HSD17B4, CIDECP1, COX7A2L, TINAGL1, FDFT1, EIF2B4, ENSG00000228288, ZNF607, MAP3K12,
AAR2, C9orf85, EMC1-AS1, ENSG00000197943, PLEKHH1, ENSG00000244167, FAM114A2, ENSG00000197536, DYNC1LI1, RNVU1-7, WNK1, FBXL8, TPM3P9, SUB1, SLC17A9, CRNKL1, IARS1, EEF1A1, APOF, TIMP3, SHBG, RNU6-9, GINS4, AC010654.1, LOC102723971,
CEP20, RPS24, MOB3A, RPP21, MRPS25, RPL10, GSTK1, BST2, ENSG00000279407, SLC35A1, POLR2H, PRKRA, SCNN1A, LINC01128, CYP3A43, PCNT, RPS6, CLCN3, HYAL3, SPHK2, ENSG00000206828, AC012615.1, MIA3, AC010997.5, INHBA,
TMEM209, C15orf61, BIRC2, BTBD1, RPL7, RPS25, TATDN3, CSTPP1, FZD5, DANCR, CCDC57, ENSG00000176222, WEE2-AS1, ANXA7, SEC14L1, TAX1BP1-AS1, VPS33A, GSDMA, SNAP47, SLC19A2, MPST, ENSG00000216331, CMIP, BUB1B, DCAF17,
CAMLG, ENSG00000272277, JOSD1, NAALAD2, MIMT1, SLC25A15, SPC24, CDK8, IGF2BP2, SCAND3, LMTK1, SLC25A5-AS1, BLTP3A, ILF3, NCK1-DT, AC104187.1, FOXN2, DHRS4, ISY1, AKIRIN2, DHX8, CLSTN1, MIR3928, GGPS1, MRPS31P5,
ENSG00000230530, TMBIM1, ZNF608, MAPKAPK3, LNC-LBCS, PSMA5, HMGB1, PPP2R1B, NELFA, RND1, ATL1, TIA1, AP003306.1, AC011815.1, SNORD60, KICS2, ENSG00000244879, REL, TRMT6, HCG9, PRDX4, SRBD1, ZNF266, ACTR3, PTK6,
CCNT1, PPP1R3E, MRPL44, IFRD1, NRF1, ACTB, TKFC, SLC25A3, SELENOI, MEX3C, ZNF833P, ZNF23, RAP2A, H3C12, PROC, RIF1, RNF13, ENSG00000275294, ENSG00000229947, AGMAT, CCDC134, URB1, ITGB1, FBRS, SRD5A3-AS1,
DECR2, KIAA0513, PLD1, DCXR, SMG7-AS1, ENSG00000250600, SLC13A5, LOC105372480, MIR194-2HG, RMND5B, C4BPB, DYNC2I2, ENSG00000254054, YJU2, MAP3K8, HNF1A-AS1, NOP9, AK9, CYP20A1, TMEM255A, NDUFA10, UMPS, FTL, BMS1P4, SLC46A1,
RPL7A, MILIP, DENND10, NCOA2, TMEM39A, HAPSTR1, DNM1L, C22orf46P, KIZ, OPTN, CYP2E1, USB1, RBFOX2, ENSG00000253666, TRIQK, CREB3L4, RPS4Y1, LOX, AL355490.2, KRTCAP2, VPS25, MROCKI, FBXL5, WDR31, SCARA5,
NEU1, ZNF274, LONP2, EIF3I, WSB2, TBL2, PRELID2, SARM1, UBR1, RPUSD4, ZSCAN25, DHRS1, RPS9, ELMOD2, TJP3, CTSD, NKD1, PSMA6, GTF3C3, KANSL3, RBM26-AS1, LOC122526780, AC017083.1, FEM1B, EXOC6B,
ARL2BP, MIR3142HG, MAHAC, AC013726.1, GANAB, TAF10, GLDC, ST20-MTHFS, DDX1, PSPH, EXD2, RPRD1B, PPP4C, DBR1, PTMA, LOC101928053, CCT8, TRAPPC6B, MIR1302-3, PDF, REPS1, ATG4C, IER3, FERRY3, DHRS2,
GPANK1, COG1, PIGL, KDM3B, TCAIM, ENSG00000262481, ELF1, NIF3L1, SLC51A, NPAS2, ENSG00000256966, SLTM, NHSL1, CFAP54, ENSG00000267552, SMAD7, ACSL3, AC135178.4, MRPL17, AGPAT3, RMDN1, TRAPPC11, USF1, APOA2, ATP5MC3,
ATP7B, PTPN12, SRP14-DT, F3, KRT19, ENSG00000205534, TATDN1, RUSF1-DT, MAPK6-DT, ABHD12, KAT7, MRPL10, PEBP1, ENSG00000247844, ENSG00000236591, SNORD49A, DPF2, SERPINB6, TINF2, PFDN4, P3H4, TIMM44, DDAH2, AC078929.1, CDIN1,
AC110769.2, KANK1, ENSG00000159216, LY6G5C, FAM131A, ATP5PO, ENSG00000196605, ALAD, TNIP1, PLK1, MALAT1, C1orf105, KCTD10, ENSG00000265758, MRPS12, AL033528.2, PDS5B, TK1, MRPL16, SCNN1D, KDM7A, STARD13, ZDHHC24, POLR2C, AL163953.1,
JAK2, GFI1B, E2F6, LBX2-AS1, ENSG00000264538, GNB2, TRIP10, SF3B6, RN7SKP152, NAGPA, PGAP4, AC093627.3, AC145285.3, ANXA2, WDR74, ENSG00000215464, LRRC59, AC004233.1, ZNF620, MANBAL, TAF3, SNHG11, TOMM5, DHX9, NDUFC2-KCTD14,
SNIP1, KLHDC2, PIERCE2, TCP1, CCDC88B, TOMM22, HACL1, AGBL5-AS1, SLC51B, FMNL2, IST1, DNAI4, TRMT44, EFNA1, COMMD4, ATP6V0CP3, AIMP2, TMEM245, AADACP1, LOC105369167, VCF2, FAM227B, TEX2, HNRNPF, OLA1,
THAP10, PDP2, ENSG00000262633, AC254633.1, PLAGL2, EP300, CCNDBP1, H2BC3, NADK, AFG1L, AC020891.2, CSRNP1, BTAF1, PRMT2IP, TRMO, AL008635.1, C11orf58, RPS16, EP400P1, ATG2A, STYX, ZFP36L1, LOC124907725, CWC25, HEXIM1,
PTEN, USP15, TUBB8P1, PACRG, RBM5, PPM1G, SIX5, COA1, GAN, ENSG00000259900, HEXA-AS1, MAB21L3, SFI1, ITGB3BP, ZNF451, GSE1, FERMT2, MIR5087, AFP, SDC2, CREM, SRGAP3, STC2, ENSG00000259467, GLUL,
TPM4, AC006116.9, DAB1, NOL3, CCDC107, MIR4515, AL691432.2, ZSCAN29, LINC02593, FO704657.1, SETD1B, SCARNA16, ENSG00000237126, SUGCT, SLC25A10, MIR17HG, COQ8A, NUDT2, GTPBP8, AC026191.1, RB1CC1, TMEM68, TMT1B, MIS18A, C20orf96,
SNORA16A, VEGFA, OTUD7B, CBLN3, SMC4, TUSC2, MERTK, ZNF609, ENSG00000278773, EMC7, RETSAT, ELOA-AS1, AL591222.1, FN3KRP, SCN4B, ENSG00000064489, AREL1, NR2F1, AC079305.1, BRSK1, EPB41L5, SLC34A1, RPL9P14, DBF4, DHRS4-AS1,
KLC1, SNF8, PRIM2, DEPDC1B, ATP6V1G2, HEBP2, SMARCD3, SYNE3-AS1, DERL1, UBE2V1P4, EXOSC10, RPP14, MAPK8IP3, PTCD3, TCAF1, SAP30BP, TAF1A, EPRS1, PFN2, Z99572.1, ERLEC1, WASF2, CLHC1, NME2, TTI2,
SCO2, ENSG00000259066, MTG2, DDX3X, PRR5, AC015813.1, ZC3H7A, EXD1, PKP4, LYSET, TTK, TXNIP, CCN2, ATP11B, C21orf58, ENSG00000273299, KIAA1217, RMDN2, TYK2, ZZEF1, AC091133.3, ENSG00000251685, PALMD, JMJD4, RPL17,
F2, UBOX5, GFM2, C19orf12, LRMDA, INO80B, LOC100505985, BTD, IGF2BP3, ZNF441, GTF2H4, CUTA, ENSG00000226580, ALOXE3, ENSG00000115239, DLX4, USP34, RRP12, ZNF597, TARS2, RFFL, PRDX1, METTL26, PLEKHG6, RFXANK,
ENSG00000280129, RN7SL832P, NPLOC4, DGCR8, TMEM14B-DT, STAG3L4, MIR759, AC008686.1, MGAT5, GNAI3, ALG3, SAP18, ENSG00000267144, API5, RALGAPA1, FAM111A, ENSG00000280671, SNHG4, OPA1, CFAP96, ENSG00000215483, LIPT1, EIF4EBP2, SLC44A2, KIFBP,
EPM2A-DT, BPIFB1, PPP6C, BCAR1, FAABTP, ZNF680, MED23, AL691482.3, MFAP3, EID2B, VCPKMT, NUP35, ZBTB26, PIK3R1, KRTDAP, ANO6, ADPRS, WDFY1, MYO1B, LOC100422399, CSRNP2, MYDGF, AC078846.1, DBF4B, NAXE,
HSPA2-AS1, RRBP1, TMEM272, SETD6, CCDC157, AP2M1, GSTCD, FGL1, UGT2B10, VHL, ARHGEF7, KDM3A, AC136475.4, MYO19, ZNF660, NEMP1, SIPA1L1, SLC35A2, SLC39A13, ACOT1, ENOSF1, DCAF16, ENSG00000255992, B4GALT2, UQCC1,
PPIL3, RPL22, MRFAP1, RAB17, MOAP1, ENSG00000254929, ZNF391, ZNF821, CSE1L-DT, ITGAL, LINC01637, MSH5, HAAO, GHITM, SCD, FBXO11, RMRP, CHILL1, H2BC13, RNU5D-1, SCLY, LAMTOR5, FANCD2, RIPK1, ENSG00000224157,
AP000944.1, PRR3, SLC2A1, AP000894.4, ANKRD23, ATP5F1A, RHOF, ENSG00000263020, ENSG00000245750, C2orf42, CDC42SE1, C5orf34, MTA2, RER1, SLC16A3, ACTR3B, NSA2, ZBED4, IL40, ENSG00000259474, ENSG00000158169, PHC3, PPP2R5A, HIC1, SOS1,
ENSG00000166272, UQCRH, ATXN7L3B, RGS5, SLC39A1, ZNF271P, C14orf119, LINC01623, TRNP1, ENSG00000280893, LIFR, GEMIN8, AL358933.1, ISG15, NELFCD, GPSM2, KHNYN, NPPA-AS1, HECTD1, ARID3A, STX16-NPEPL1, FXYD3, DR1, ACTN3, TMEM167B,
ENSG00000273137, ABCA15P, SFN, METTL25, ZNF200, HLA-A, MOGAT3, FUT5, RPLP0P2, TMEM134, MET, FGFR3, MTHFD2L, USP34-DT, SNX30-DT, BNIP1, ARHGEF17-AS1, UBASH3B, AC092941.2, AC074050.2, BTG3, TACC2, NOC3L, AC096920.1, BCAM,
CDK5RAP1, LINC01767, STAG1-DT, ENSG00000223398, FIZ1, ZSCAN22, SSBP1, CAPN10, DEMA1, SLC30A6, ENSG00000223745, HEATR5A-DT, ELP1, CHP1, TMC6, MRPS15, RASD1, PREPL, LPCAT3, HEATR1, PMS2, MRPL33, ZNF440, METTL15, ING4,
HAL, EXO5, HLCS, APOC2, CAP2, CCND1, VSIG10, SOX13, ID3, BISPR, ENSG00000229766, GOSR1, AC020978.4, ZBTB37, COQ4, MON2, ENSG00000258186, PTPRH, CLTC, BHLHE40, ENSG00000257155, STIM1-AS1, MIR4449, RPL37A-DT, OMA1,
LEO1, TMEM214, TAOK3, PRPSAP1, DDX31, TTC5, ENSG00000232445, CHCHD7, ENSG00000188850, AL392046.1, R3HCC1, USP54, RN7SL1, RPS18, ENSG00000233396, SACM1L, HSPA1L, P2RY6, RIC8B, FKTN, C2orf72, CTH, EDC3, THUMPD3, HSD17B11,
KCNB1, LINC02482, SSR1, UFSP2, ISCA1, PCNX3, NR1D1, KCMF1, MBOAT7, SMG7, LINC02762, FABP5P3, ST20, LINC01909, MIPEPP3, TAF12, NRP1, POP7, PARPBP, KRR1, SLC12A9, CDK6, TSEN15, VPS29, HADH,
NUBPL, ENSG00000279806, AC006213.2, SLC30A5, PSMB6, CLCN6, LINC02569, H4C2, MFSD12, MYSM1, OR7E14P, RWDD2B, NGLY1, AC087289.2, LZTS2, TLCD3A, ENSG00000247324, H2AZ1, C2, DGKQ, DCP1B, ENSG00000254635, MEPCE, MNAT1, N4BP1,
MIR5588, MDH1, SRCIN1, FASTKD2, AC125494.1, C1GALT1, ENSG00000260657, ERV3-1, TRIP4, RPL18, SOCS1, ARID3B, MINCR, SPHK1, ZMAT2, IGSF23, AL592402.1, B3GAT3, MRPL15, NFE2L1, STK36, ATF6-DT, IGFLR1, YIPF2, PLGRKT,
SNORD104, MOCOS, ENSG00000272146, TMEM131, PRRT1B, ENSG00000261348, LINC01770, CFL1, NUCLEOLIN, CENPE, IRF2BP2, MRPS34, ARL2-SNX15, ENSG00000257355, MRPL3, CARS2, HOMER2, TAF1, FAM20C, USP40, PCYT1A, MIR5787, ATF6, SH3TC2, ENSG00000215067,
SLC48A1, MRPL58, AL590714.1, AL034428.1, RHEX, PSTPIP1, ILF2, MAF1, TMEM165, ATP6V1B2, TRIM52, ANAPC2, ICE2, LINC00616, SGF29, USP27X, KCTD20, MST1L, PRR29, BAIAP2-DT, SNRNP27, FGD5-AS1, ACY1, MINDY3, SIRAL1,
MRPS26, TMEM161B, IGF2BP1, CMPK1, ENSG00000260669, ACOX3, PDCD7, SHQ1, MMS22L, RCC2-AS1, MAPKAPK5, GABRE, DUSP11, MDM4, TPP2, TSFM, H3-3B, PHGDH, FTSJ3, SSRP1, GGCT, YAE1, AC087289.5, LINC00467, MDM2,
SFR1, AC111149.2, NAT10, STAT1, DUS1L, GINS2, ANKRD1, TMEM250, TNFAIP8, METTL5, ARHGAP1, LRIF1, TTC39A, TBL1X, ENSG00000265028, RGN, CYP7A1, SIRT7, ALDH1B1, IFFO2, ENSG00000251445, GLT8D1, RTTN, RBMX, MIR933,
NR2C2, LAMP1, LINC01820, RNVU1-6, H2AX, NOL7, KDM2A, MSL2, ANAPC5, ZNF345, PPP3R1, NCAPH, TMEM14B, ATP2A2, ENSG00000242073, MRPS18B, CCDC3, INTS6, BTF3L4, AL589990.1, RNU11, TRIM4, RNASEK, RAB5IF, TRAF7,
ENSG00000233797, ID2-AS1, SEMA4C, ENSG00000280303, TMEM123, ZSCAN12, TEDC1, PCF11, ADGRF3, LRRC46, PCBP1-AS1, SERTAD2, SUPT7L, SNU13, PARD6B, CARD19, USP45, PA2G4, FIBP, DRAP1, DMAP1, BX284668.6, LINC01460, ZSCAN16-AS1, PARP16,
ICE1, IL1RN, AL365436.2, DUSP3, AC142472.1, JAK3, MARK4, ENSG00000235910, PIGM, SUGT1P3, AL807757.2, BZW1-AS1, ITGA3, USP37, SNX4, ENSG00000280987, LOC100128362, ZNF668, RBM4, ENSG00000271538, OSMR, TMEM51-AS1, USP38, EEFSEC, MPHOSPH9,
RAD51AP1, DHODH, TBC1D20, GTF2A2, BEND3, IRX3, DDX17, AP003119.3, AC243585.2, KRTAP5-5, BORCS8, TPD52L1, POLH, KTN1, NOSIP, FADS1, PDGFB, CD248, ACOX2, USP30, MDP1, C7orf25, CBR4, CLOCK, HOOK2,
GATB, ADM, IPO7, RGS9, LOC105377329, AC103591.3, ENSG00000259251, DPH7, RPS7, NPC1L1, MRPL21, SPIRE2, H6PD, ENSG00000242797, AC013394.1, RUSF1, MIR320A, SIK2, CYB561A3, PABPC1, CCDC138, NUFIP2, SKP1, PEX6, CCT3,
RNU4-1, TMEM116, ENSG00000230647, INO80B-WBP1, AC137630.3, NOL12, AC026803.2, KIAA0753, GNG4, CES1, KCNQ2, MIR483, U2SURP, ZNF564, MIR584, IMMP2L, AC005614.1, DNAJB11, LRRC37A3, KLLN, EEF2KMT, EIF3L, TENT4A, DDX50, CC2D2B,
EIF4G2, QRICH1, PTK2B, MCEE, HSPE1, TERC, ZKSCAN2-DT, SSR3, RNVU1-26, ENSG00000234816, CBFB, SNHG3, MIR1538, TFAP4, RN7SL160P, ZNF219, RPL17-C18orf32, FLOT1, PGM3, TREX1, AC012358.3, ADAM15, XXYLT1, SLC44A1, MISP3,
SNORD12C, TRAK2, NDUFAF5, ENSG00000260342, SCAF11, ENSG00000244619, POLR1G, FBXO22, CDK13, WDR11, LOC105274304, CLASRP, MIR3188, ZDHHC17, SRARP, AC010327.5, PIGX, MRPL30, OGFR-AS1, SEPTIN7P2, EBNA1BP2, PSIP1, RNU6ATAC, ENSG00000224579, AC068724.1,
MTMR9, AGXT, KNL1, DST, U91324.1, DFFB, AC008738.3, TMED10, DCAF13, ENSG00000237945, CZIB-DT, CISTR, PSMA3-AS1, AC098934.4, XRCC2, SRSF3, PDLIM1, ENSG00000228293, C19orf53, RASSF4, E2F4, ABCF1, KDM5B, CRBN, TIMM17A,
PLXNB2, KIAA1191, KLHL11, ENSG00000226853, CCDC97, ENSG00000250644, C1orf167, CDC42EP4, ERCC3, RPL22L1, ZSCAN30, RFX1, ENSG00000167807, RPS2, PKIG, MRPL37, CDH24, SMG8, ENSG00000260219, H4C4, LSM11, SNORD58B, MFHAS1, TBX3, ENSG00000231154,
AL008718.2, TPM1, ENSG00000261886, DDX21, ENSG00000272162, VPS13B-DT, ZNF79, PLEKHO2, LOC100996660, INTS14, VRK2, EEF2, MRPL9, DPP8, CFAP57, EXOC7, SDHAF1, C6orf47, EPS15, ATF7IP2, MDH1B, LINC02983, CD2BP2, CLYBL, RPH3AL,
HID1, EPC1-AS1, SEC11A, CSRP1, ENSG00000258674, RAB11A, ENSG00000252192, DEF6, ECE2, TARDBP, AP1B1, UXT, ENSG00000258101, ETFRF1, NIPSNAP2, TICRR, C8A, ENSG00000141858, TARS3, ENSG00000231304, ENSG00000258446, ENSG00000272693, MED1, NPC2, REG4,
CLP1, VPS37D, RPS27A, PIK3C3, GTSE1, GYS1, CHD2, ZNFX1, GHET1, WDR36, OCLN, AL031274.1, WIZ, ENSG00000249740, LDLRAD4, PLS1, AC092117.1, GGCX, SLC39A6, RMDN3, RNF31, MANEA, MRPS22, TSHZ1, APMAP,
APOB, HACL2, HYCC2, GZF1, FAM227A, TMEM14A, RFC1, SPECC1L-ADORA2A, NUS1, H2BC4, CHRD, YES1, UBE2D3, SNORD118, RAB11FIP5, ARSB, KIAA1328, HISLA, RBBP6, MAPKAPK5-AS1, NEAT1, AC008572.1, ENSG00000186301, ENSG00000229582, ALB,
BPHL, ZNF213, PLEKHG2, ADAT2, LMO4, NBN, ZFP30, ZNF444, ANKRD2, WDR24, TAF15, DHRS4L2, GAS2, TOR2A, HRCT1, ENSG00000272853, HEXA, TM9SF4, EDF1, MIR100HG, C12orf76, LOC124904695, FBXO43, ZNF646, POLR2I,
SLC38A11, CISD3, POP4, TYMP, DHPS, ENSG00000271040, ZFP1, SHPRH, NUDT6, CCDC24, MCL1, DBNL, RTKN2, WDR77, INHA, SNHG12, NDUFS7, TIMM29, PTPRK, SRSF2, H4C11, ENSG00000181135, RELB, TRIM46, PPM1D,
HSPA1A, CARD8, BMS1P1, ENSG00000280426, UCK1, TMCC2, CNBD2, SNORD26, AFMID, CRYGC, AC106028.2, CPLX2, ENSG00000259316, PECR, RBKS, TRADD, RPS27, GPHN, VOPP1, SEPTIN8, ERP29, TTC41P, CLEC16A, MCM4, UAP1,
ITPRIPL1, AK4, GLYCTK, ISCA2, ADAM17, SLC44A4, GTPBP3, MANEA-DT, PUS7L, TSR3, DUS2, CLDND1, RCC1, AC004233.2, AC005280.1, FAF1, ENSG00000273155, MIR3195, SLC25A51, WDCP, ENSG00000225880, TJAP1, C11orf65, GNPDA2, ANKRD13A,
TMEM138, SLC13A3, ASB1, RHBDF1, SPIDR, GUSB, HNRNPL, ATG14, ZMYND12, RETREG3, NOL9, UBB, MTRFR, CRY1, BBLN, GNA13, SCLT1, EIF6, TMEM106A, ANXA4, DDIT3, HILPDA, TTC4, KLHL8, PIK3R3,
TMEM51, NARS1, GSDMD, TPRA1, MT1F, DNPEP-AS1, WNK4, IFT88, CRTC3-AS1, RNVU1-19, SNRPD3, AC068675.1, SSB, ZBTB12, NCAPG, LRRC57, ZNF844, ONECUT2, MAP3K10, NDUFB9, PRKAA2, IKZF4, WDR1, OBSL1, SNRPB2,
CDKAL1, TRIM2, NME1-NME2, ENSG00000268750, NEK2, MIR7973-1, DTD1, MAP3K7, KRABD5, ENSG00000251131, LOC101928565, EML2, TERF1, CNOT7, SULT1A1, ALG5, ANKRD34A, SLC3A2, FAM3B, WDR62, PPP2R5B, MCM8-AS1, NSUN4, CEBPG, ZNF500,
SCAMP3, LRIG1, KMT2C, PEX12, KIF18B, LAMTOR5-AS1, RNF19A, SEMA4B, L3MBTL4, SLC9A1, ENSG00000231703, USP53, NDUFB3, POLR3A, CORO7, AC011498.1, SLC2A1-DT, RAP2C, RCAN1, CEP104, MAP3K2-DT, SREK1IP1, RNU4-2, MRM2, DTWD2,
HNRNPA1, ENSG00000235354, PLAG1, ZNF213-AS1, ENSG00000271991, POLDIP3, FOXP4, NR1H3, HNF4A-AS1, KCNJ10, GNAS, TGFBI, H2AC20, ST3GAL2, LDHA, ALKBH3, RGPD8, SYDE2, FUS, MICAL3, YAP1, BRAP, AP001972.4, EFNA4, STK10,
CASP6, TRDMT1, MED22, TRIB3, ENSG00000223473, CATSPER2P1, SMARCD2, OSTM1, ATP5MF-PTCD1, TUBB4B, ECSIT, PSMD9, INHBE, IFT22, ADPRHL1, GOLGA7, MIDN, ETV4, SH3GL1, WWP2, FLJ38576, BANP, DHX16, AJ009632.2, KAT2A,
AC015912.3, RAD9B, PLEKHM3, ENSG00000206417, RPL24, ARHGEF10L, PPP1CC, DIAPH3, ENSG00000229334, RPP25L, SNORD27, ACSM1, POLR2L, RAMAC, CDCA2, AC012409.1, ISG20, SNAI1, AKAP2, ALG10, WRNIP1, SETX, NGEF, AAMP, PQBP1,
SLC23A1, ZBTB43, ENSG00000227492, CST3, SLC39A4, YTHDF3, ITGB1BP1, FADS2, CALR, TMEM69, PCDH9, SNHG20, FGFR2, NKAIN4, AGAP1-IT1, TLCD4-RWDD3, CLASP2, NOP56, IQCH-AS1, POLR1A, CDKL3, RNF14, C8orf76, CNN3, CHD6
